# poly(U) RNA binding

Organism: Canis lupus familiaris
Source: Gene Ontology annotations
Aspect: molecular function
Evidence codes: IEA electronic annotation

Binding to a sequence of uracil residues in an RNA molecule.

Genes annotated directly: enables, IEA (12):
- ATXN1 (ataxin 1)
- CIRBP (cold inducible RNA binding protein)
- DAZAP1 (DAZ associated protein 1)
- DIS3L2 (DIS3 like 3'-5' exoribonuclease 2)
- KHDRBS1 (KH RNA binding domain containing, signal transduction associated 1)
- MSI1 (musashi RNA binding protein 1)
- MSI2 (musashi RNA binding protein 2)
- PABPC4 (poly(A) binding protein cytoplasmic 4)
- PATL1 (PAT1 homolog 1, processing body mRNA decay factor)
- PNPT1 (polyribonucleotide nucleotidyltransferase 1)
- RBM11 (RNA binding motif protein 11)
- SSB (small RNA binding exonuclease protection factor La)

Identifier: GO:0008266
Synonyms: poly(U) binding
Parent terms: is a poly-pyrimidine tract binding
